GO term: nuclear-transcribed mRNA catabolic process, deadenylation-dependent decay
Species: Gallus gallus
Database: Gene Ontology annotations
Description: A major pathway of degradation of nuclear-transcribed mRNAs that proceeds through a series of ordered steps that includes poly(A) tail shortening and that can regulate mRNA stability.
Identifier: GO:0000288
Synonyms: deadenylation-dependent mRNA decay; mRNA breakdown, deadenylation-dependent decay; mRNA catabolic process, deadenylation-dependent; mRNA catabolic process, deadenylylation-dependent; mRNA catabolism, deadenylation-dependent; mRNA catabolism, deadenylylation-dependent
Parent terms: is a nuclear-transcribed mRNA catabolic process; is a mRNA destabilization
Child terms with annotated genes: nuclear-transcribed mRNA poly(A) tail shortening (11); deadenylation-dependent decapping of nuclear-transcribed mRNA (8)
Aspect: biological process
Evidence codes: IBA biological aspect of ancestor; IEA electronic annotation

Genes annotated directly (5):
- PAN2 (PAN2 poly(A) specific ribonuclease subunit): involved in, IEA
- PAN3 (poly(A) specific ribonuclease subunit PAN3): involved in, IEA
- PDE12 (phosphodiesterase 12): involved in, IEA
- RC3H1 (ring finger and CCCH-type domains 1): involved in, IBA; IEA
- RC3H2 (ring finger and CCCH-type domains 2): involved in, IBA; IEA

Genes annotated directly: involved in, IBA (4):
- PABPN1L (poly(A) binding protein nuclear 1 like, cytoplasmic)
- CNOT1 (CCR4-NOT transcription complex subunit 1)
- CNOT8 (CCR4-NOT transcription complex subunit 8)
- CNOT7 (CCR4-NOT transcription complex subunit 7)

Further genes annotated to more specific terms (14):
- DCP1B (decapping mRNA 1B)
- ZFP36L2 (ZFP36 like 2 zinc finger CCCH-type)
- SAMD4A (sterile alpha motif domain containing 4A)
- LSM1 (LSM1 homolog, mRNA degradation associated)
- DCP2 (decapping mRNA 2)
- DCPS (decapping enzyme, scavenger)
- NOCT (nocturnin)
- PARN (poly(A)-specific ribonuclease)
- CNOT9 (CCR4-NOT transcription complex subunit 9)
- DCP1A (decapping mRNA 1A)
- PATL1 (PAT1 homolog 1, processing body mRNA decay factor)
- PATL2 (PAT1 homolog 2)
- PNLDC1 (PARN like, ribonuclease domain containing 1)
- CNOT4 (CCR4-NOT transcription complex subunit 4)
